Gene list: NFIC (part 3 of 4)
Species: Homo sapiens
Database: Harmonizome dataset ENCODE Transcription Factor Targets
Description: nuclear factor I/C (CCAAT-binding transcription factor). The protein encoded by this gene belongs to the CTF/NF-I family. These are dimeric DNA-binding proteins, and function as cellular transcription factors and as replication factors for adenovirus DNA replication. Alternatively spliced transcript variants encoding different isoforms have been described for this gene. [provided by RefSeq, Oct 2011] (NCBI Entrez Gene Database, 4782)
Link: http://www.ncbi.nlm.nih.gov/gene/4782
Set type: transcription factor
Association: target gene-transcription factor associations by binding of transcription factor near transcription start site of gene
Measurement: transcription factor DNA-binding by ChIP-seq

Genes, continued:
LOC100287036, LOC100287042, LOC100287792, LOC100287944, LOC100288069, LOC100288181, LOC100288637, LOC100288748, LOC100288842, LOC100288846, LOC100288911, LOC100288974, LOC100289230, LOC100289361, LOC100289495, LOC100289511, LOC100289561, LOC100294362, LOC100379224, LOC100499194, LOC100499489, LOC100505549, LOC100505622, LOC100505658, LOC100505666,
LOC100505782, LOC100505795, LOC100506023, LOC100506083, LOC100506178, LOC100506207, LOC100506368, LOC100506469, LOC100506548, LOC100506713, LOC100506746, LOC100506801, LOC100506804, LOC100506844, LOC100506895, LOC100507053, LOC100507140, LOC100507156, LOC100507217, LOC100507250, LOC100507346, LOC100507373, LOC100507462, LOC100507501, LOC100507537,
LOC100507557, LOC100507564, LOC100507577, LOC100507600, LOC100507634, LOC100630918, LOC100630923, LOC113230, LOC143666, LOC145474, LOC145783, LOC145837, LOC148413, LOC148709, LOC149950, LOC150776, LOC152225, LOC153684, LOC154761, LOC155060, LOC200772, LOC220729, LOC256880, LOC257396, LOC283194,
LOC283332, LOC283335, LOC283710, LOC283922, LOC284023, LOC284080, LOC284648, LOC284950, LOC285074, LOC285484, LOC285626, LOC285629, LOC286059, LOC286190, LOC286238, LOC286359, LOC286367, LOC339593, LOC339803, LOC339807, LOC339874, LOC344967, LOC374443, LOC389247, LOC389705,
LOC391322, LOC400548, LOC400927, LOC400958, LOC401463, LOC439994, LOC440028, LOC440434, LOC440600, LOC440700, LOC441242, LOC442497, LOC554206, LOC613037, LOC63930, LOC642361, LOC642846, LOC642852, LOC643339, LOC643770, LOC644656, LOC644961, LOC645513, LOC646626, LOC646862,
LOC646903, LOC646999, LOC647323, LOC648987, LOC652276, LOC653486, LOC654342, LOC728175, LOC728323, LOC728613, LOC728730, LOC728739, LOC728743, LOC728752, LOC729966, LOC729970, LOC730101, LOC730102, LOC730668, LOC731424, LOC81691, LOC91450, LOC93622, LOH12CR2, LONP1,
LONP2, LONRF1, LONRF3, LOXL1, LOXL3, LOXL4, LPAR1, LPAR2, LPAR5, LPCAT1, LPCAT3, LPCAT4, LPGAT1, LPIN1, LPIN2, LPIN3, LPL, LPP, LPP-AS2, LPXN, LRATD2, LRBA, LRCH1, LRCH3, LRCH4,
LRFN4, LRG1, LRIF1, LRIG1, LRIG2, LRIG3, LRP1, LRP10, LRP11, LRP12, LRP2BP, LRP4, LRP5, LRP5L, LRP6, LRP8, LRPAP1, LRPPRC, LRR1, LRRC1, LRRC10B, LRRC14, LRRC17, LRRC2, LRRC20,
LRRC24, LRRC25, LRRC26, LRRC27, LRRC28, LRRC31, LRRC34, LRRC36, LRRC37A3, LRRC37A5P, LRRC3C, LRRC40, LRRC41, LRRC43, LRRC45, LRRC46, LRRC47, LRRC49, LRRC52, LRRC56, LRRC57, LRRC58, LRRC59, LRRC61, LRRC75B,
LRRC8A, LRRC8B, LRRC8D, LRRCC1, LRRFIP2, LRRIQ3, LRRIQ4, LRRK2, LRRN2, LRRN3, LRRN4, LRSAM1, LRTOMT, LRWD1, LSG1, LSM1, LSM10, LSM11, LSM12, LSM14A, LSM14B, LSM3, LSM4, LSM5, LSM6,
LSM7, LSMEM1, LSP1, LSR, LTA4H, LTAP1, LTB4R2, LTBP2, LTBP3, LTBR, LTN1, LTO1, LTV1, LUC7L, LUC7L2, LUC7L3, LUM, LURAP1, LURAP1L, LUZP1, LUZP6, LXN, LY6K, LY6S-AS1, LY75,
LY75-CD302, LY86, LY9, LY96, LYAR, LYL1, LYN, LYNX1, LYPD1, LYPD3, LYPD6, LYPLA1, LYPLA2, LYPLAL1, LYRM1, LYRM2, LYRM4, LYRM7, LYSMD1, LYSMD3, LYST, LYZ, LZIC, LZTFL1, LZTR1,
LZTS2, LZTS3, M6PR, MAB21L1, MAB21L2, MAB21L3, MAB21L4, MACC1, MACF1, MACIR, MACROD1, MACROD2, MACROD2-AS1, MACROH2A2, MAD1L1, MAD2L1, MAD2L1BP, MAD2L2, MADD, MAEA, MAF, MAF1, MAFA, MAFB, MAFF,
MAFG, MAFG-AS1, MAGED2, MAGEF1, MAGI1, MAGI2, MAGI2-AS3, MAGI3, MAGOH, MAGOHB, MAIP1, MAK, MAK16, MAL, MAL2, MALAT1, MALL, MALSU1, MALT1, MAMDC4, MAML1, MAML2, MAML3, MAMSTR, MAN1A1,
MAN1A2, MAN1B1, MAN1C1, MAN2A1, MAN2A2, MAN2B1, MAN2B2, MAN2C1, MANBA, MANBAL, MANEA, MANEAL, MANF, MANSC1, MANSC4, MAOB, MAP1LC3B, MAP1LC3B2, MAP1S, MAP2K1, MAP2K2, MAP2K3, MAP2K5, MAP2K6, MAP2K7,
MAP3K1, MAP3K10, MAP3K11, MAP3K12, MAP3K13, MAP3K14, MAP3K21, MAP3K3, MAP3K4, MAP3K5, MAP3K6, MAP3K7, MAP3K7CL, MAP3K8, MAP3K9, MAP4, MAP4K1, MAP4K3, MAP4K4, MAP4K5, MAP6D1, MAP7D1, MAP9, MAPDA, MAPK1,
MAPK11, MAPK12, MAPK13, MAPK14, MAPK1IP1L, MAPK3, MAPK6, MAPK7, MAPK8IP3, MAPKAP1, MAPKAPK2, MAPKAPK3, MAPKAPK5, MAPKAPK5-AS1, MAPKBP1, MAPRE1, MAPRE2, MAPT, MARCHF3, MARCHF4, MARCHF5, MARCHF6, MARCHF7, MARCHF8, MARCKS,
MARCKSL1, MARF1, MARK1, MARK3, MARS1, MARS2, MARVELD1, MARVELD2, MARVELD3, MASP1, MASP2, MAST1, MAST2, MAST3, MASTL, MAT1A, MAT2A, MAT2B, MATCAP1, MATCAP2, MATN1, MATN2, MATN3, MATR3, MAU2,
MAVS, MAX, MAZ, MB, MB21D2, MBD1, MBD2, MBD3, MBD4, MBD5, MBD6, MBIP, MBL2, MBLAC1, MBLAC2, MBNL1, MBNL2, MBNL3, MBOAT1, MBOAT4, MBOAT7, MBP, MBTD1, MBTPS1, MBTPS2,
MC1R, MCAM, MCAT, MCC, MCCC1, MCCC2, MCCD1, MCEE, MCF2L, MCF2L-AS1, MCF2L2, MCFD2, MCIDAS, MCL1, MCM10, MCM2, MCM3, MCM3AP, MCM4, MCM5, MCM6, MCM7, MCM8, MCMBP, MCOLN1,
MCOLN2, MCOLN3, MCPH1, MCRIP1, MCRIP2, MCRS1, MCTP1, MCTS1, MCTS2, MCU, MCUB, MCUR1, MDC1, MDFI, MDFIC, MDH1, MDH1B, MDH2, MDK, MDM2, MDM4, MDN1, MDP1, ME1, ME2,
ME3, MEA1, MEAF6, MECOM, MECR, MED1, MED10, MED11, MED12L, MED13, MED13L, MED14, MED15, MED16, MED17, MED18, MED19, MED20, MED21, MED22, MED23, MED24, MED25, MED26, MED27,
MED28, MED29, MED30, MED31, MED4, MED6, MED7, MED8, MED9, MEF2A, MEF2D, MEGF6, MEGF8, MEI1, MEIG1, MEIS1, MEIS2, MELK, MELTF, MELTF-AS1, MEMO1, MEN1, MEOX1, MEP1A, MEPCE,
MERTK, MESD, MESP1, MEST, MESTIT1, MET, METAP1, METAP1D, METAP2, METRN, METRNL, METTL1, METTL13, METTL14, METTL15, METTL16, METTL17, METTL18, METTL21A, METTL21C, METTL22, METTL23, METTL25, METTL25B, METTL26,
METTL2A, METTL2B, METTL3, METTL4, METTL5, METTL6, METTL8, METTL9, MEX3A, MEX3C, MFAP1, MFAP2, MFAP3, MFAP3L, MFAP4, MFGE8, MFHAS1, MFN1, MFN2, MFNG, MFSD1, MFSD11, MFSD2A, MFSD6, MFSD8,
MGA, MGAT1, MGAT2, MGAT4A, MGAT4B, MGAT5, MGAT5B, MGC2889, MGC72080, MGLL, MGME1, MGP, MGRN1, MGST1, MGST2, MGST3, MIA-RAB4B, MIA2, MIAT, MIB2, MICAL1, MICAL2, MICAL3, MICALL2, MICOS10,
MICOS10-NBL1, MICOS13, MICU1, MICU2, MID1, MID1IP1, MIDEAS, MIDN, MIEF1, MIEF2, MIEN1, MIER1, MIF, MIF4GD, MIGA1, MIGA2, MIIP, MIMS1, MIMS2, MINAR1, MINDY1, MINDY2, MINDY3, MINDY4, MINK1,
MINPP1, MIOS, MIOX, MIPEP, MIPOL1, MIR10A, MIR1181, MIR1185-1, MIR1204, MIR1207, MIR1224, MIR1225, MIR1227, MIR1229, MIR1238, MIR124-3, MIR1245A, MIR1245B, MIR1249, MIR1250, MIR1257, MIR126, MIR1260B, MIR1279, MIR128-1,
MIR1281, MIR1282, MIR1284, MIR1286, MIR1288, MIR1292, MIR1306, MIR130B, MIR1343, MIR135B, MIR138-2, MIR141, MIR142, MIR143, MIR145, MIR146A, MIR146B, MIR1470, MIR1471, MIR148A, MIR149, MIR150, MIR153-1, MIR1538, MIR1539,
MIR155, MIR155HG, MIR17, MIR17HG, MIR181A2HG, MIR18A, MIR1908, MIR191, MIR1915, MIR1915HG, MIR193A, MIR193B, MIR195, MIR196A1, MIR196B, MIR199A1, MIR199A2, MIR19A, MIR19B1, MIR200C, MIR203A, MIR203B, MIR20A, MIR21, MIR210,
MIR210HG, MIR2110, MIR2116, MIR22, MIR223, MIR2276, MIR2277, MIR22HG, MIR2392, MIR23A, MIR23AHG, MIR24-1, MIR24-2, MIR26B, MIR27A, MIR2861, MIR29A, MIR300, MIR301B, MIR3074, MIR30A, MIR30B, MIR30C1, MIR30E, MIR3117,
MIR3124, MIR3128, MIR3131, MIR3142, MIR3143, MIR3148, MIR3150A, MIR3150B, MIR3153, MIR3155A, MIR3155B, MIR3165, MIR3170, MIR3175, MIR3178, MIR3180-1, MIR3180-2, MIR3180-3, MIR3180-4, MIR3184, MIR3188, MIR3189, MIR3190, MIR3191, MIR3193,
MIR3197, MIR3199-1, MIR3199-2, MIR31HG, MIR3202-1, MIR3202-2, MIR320A, MIR320B1, MIR320C1, MIR320C2, MIR330, MIR339, MIR33B, MIR345, MIR3605, MIR3610, MIR3613, MIR3614, MIR3615, MIR3616, MIR3618, MIR3621, MIR3622A, MIR3622B, MIR3648-1,
MIR3649, MIR3651, MIR3652, MIR3654, MIR3655, MIR3656, MIR365A, MIR3660, MIR3661, MIR3662, MIR3663, MIR3665, MIR3667HG, MIR3668, MIR3678, MIR3680-1, MIR3682, MIR3684, MIR3687-1, MIR3714, MIR375, MIR376A1, MIR376A2, MIR376B, MIR376C,
MIR378D2, MIR3912, MIR3913-1, MIR3913-2, MIR3917, MIR3925, MIR3926-1, MIR3926-2, MIR3928, MIR3936, MIR3936HG, MIR3939, MIR3944, MIR3945, MIR3960, MIR3973, MIR3975, MIR3978, MIR423, MIR425, MIR4258, MIR4261, MIR4269, MIR4276, MIR4278,
MIR4279, MIR4280, MIR4282, MIR4285, MIR4289, MIR4309, MIR4310, MIR4313, MIR4317, MIR4322, MIR4323, MIR4420, MIR4426, MIR4429, MIR4434, MIR4437, MIR4439, MIR4442, MIR4449, MIR4453, MIR4453HG, MIR4461, MIR4462, MIR4466, MIR4469,
MIR4470, MIR4471, MIR4472-2, MIR4478, MIR4479, MIR4482, MIR4485, MIR4488, MIR4489, MIR4492, MIR4493, MIR4498, MIR4500HG, MIR4505, MIR4513, MIR4515, MIR4519, MIR4521, MIR4522, MIR4523, MIR4526, MIR4530, MIR4632, MIR4638, MIR4645,
MIR4647, MIR4648, MIR4651, MIR4657, MIR4659A, MIR4659B, MIR4665, MIR4666A, MIR4669, MIR4673, MIR4674, MIR4678, MIR4681, MIR4687, MIR4690, MIR4692, MIR4698, MIR4707, MIR4708, MIR4710, MIR4713, MIR4715, MIR4716, MIR4724, MIR4727,
MIR4729, MIR4733, MIR4734, MIR4736, MIR4738, MIR4741, MIR4743, MIR4749, MIR4751, MIR4754, MIR4756, MIR4757, MIR4761, MIR4763, MIR4767, MIR4769, MIR4774, MIR4776-1, MIR4776-2, MIR4779, MIR4781, MIR4784, MIR4785, MIR4789, MIR4792,
MIR4795, MIR4796, MIR4801, MIR4803, MIR483, MIR484, MIR497, MIR497HG, MIR542, MIR548AD, MIR548C, MIR548H2, MIR548H4, MIR548K, MIR548Z, MIR549A, MIR554, MIR563, MIR564, MIR567, MIR568, MIR569, MIR574, MIR578, MIR583,
MIR589, MIR591, MIR611, MIR612, MIR618, MIR620, MIR623, MIR628, MIR629, MIR632, MIR636, MIR638, MIR639, MIR641, MIR645, MIR654, MIR655, MIR658, MIR659, MIR661, MIR663A, MIR663B, MIR675, MIR7-3, MIR7-3HG,
MIR759, MIR760, MIR762, MIR766, MIR9-1, MIR92A1, MIR92B, MIR933, MIR935, MIR936, MIR938, MIR942, MIR99B, MIRLET7A1, MIRLET7A2, MIRLET7A3, MIRLET7B, MIRLET7BHG, MIRLET7E, MIRLET7F1, MIRLET7I, MIS12, MIS18A, MIS18BP1, MISO1,
MISP, MITD1, MIX23, MIXL1, MKI67, MKKS, MKLN1, MKNK1, MKNK2, MKRN1, MKRN2, MKRN3, MKS1, MLEC, MLF2, MLH1, MLH3, MLKL, MLLT10, MLLT11, MLLT3, MLLT6, MLNR, MLPH, MLST8,
MLX, MLXIP, MLXIPL, MLYCD, MMAA, MMAB, MMACHC, MMADHC, MMD, MMP10, MMP11, MMP14, MMP15, MMP16, MMP17, MMP2, MMP24, MMP9, MMS19, MMS22L, MMUT, MN1, MNAT1, MND1, MNDA,
MNMIP1, MNS1, MNT, MNX1, MOB1A, MOB2, MOB3A, MOB3C, MOB4, MOCOS, MOCS2, MOCS3, MOGAT1, MOGAT2, MOGAT3, MOGS, MOK, MON1A, MON1B, MON2, MORC2, MORC2-AS1, MORC3, MORF4L1, MORF4L2,
MORN1, MORN2, MORN4, MOSMO, MOSPD1, MOSPD3, MOV10, MPC1, MPC2, MPDU1, MPEG1, MPHOSPH10, MPHOSPH6, MPHOSPH9, MPI, MPLKIP, MPND, MPP2, MPP3, MPP4, MPPE1, MPPED2, MPST, MPV17, MPV17L2,
MPZL1, MPZL2, MPZL3, MRE11, MREG, MRFAP1, MRFAP1L1, MRGBP, MRGPRX3, MRI1, MRM1, MRM2, MRM3, MRNIP, MROH6, MROH8, MRPL1, MRPL10, MRPL11, MRPL12, MRPL13, MRPL14, MRPL15, MRPL16, MRPL17,
MRPL18, MRPL19, MRPL2, MRPL20, MRPL21, MRPL22, MRPL23, MRPL23-AS1, MRPL24, MRPL27, MRPL28, MRPL3, MRPL30, MRPL32, MRPL33, MRPL34, MRPL35, MRPL36, MRPL37, MRPL38, MRPL39, MRPL4, MRPL40, MRPL41, MRPL42,
MRPL43, MRPL44, MRPL45, MRPL45P2, MRPL46, MRPL47, MRPL48, MRPL49, MRPL50, MRPL51, MRPL52, MRPL53, MRPL54, MRPL55, MRPL57, MRPL58, MRPL9, MRPS10, MRPS11, MRPS12, MRPS14, MRPS15, MRPS16, MRPS17, MRPS18A,
MRPS18C, MRPS2, MRPS21, MRPS22, MRPS23, MRPS24, MRPS25, MRPS26, MRPS27, MRPS28, MRPS30, MRPS31, MRPS33, MRPS34, MRPS35, MRPS5, MRPS6, MRPS7, MRPS9, MRRF, MRS2, MRTFA, MRTFB, MRTO4, MS4A1,
MS4A14, MS4A6A, MS4A7, MSANTD2, MSANTD3, MSANTD4, MSC, MSGN1, MSH2, MSH3, MSH4, MSH6, MSL1, MSL2, MSL3, MSLN, MSLNL, MSMB, MSMO1, MSN, MSRA, MSRB1, MSRB2, MSRB3, MST1,
MST1P2, MST1R, MSTO1, MSTO2P, MSX1, MT1DP, MT1E, MT1F, MT1L, MT1X, MT2A, MT3, MTA2, MTA3, MTAP, MTARC1, MTARC2, MTBP, MTCH1, MTCH2, MTCP1, MTDH, MTERF1, MTERF2, MTERF3,
MTERF4, MTF1, MTF2, MTFMT, MTFP1, MTFR1, MTFR1L, MTFR2, MTG1, MTG2, MTHFD1, MTHFD1L, MTHFD2, MTHFD2L, MTHFR, MTHFS, MTHFSD, MTIF2, MTIF3, MTMR1, MTMR10, MTMR12, MTMR14, MTMR2, MTMR3,
MTMR4, MTMR6, MTMR9, MTMR9LP, MTNAP1, MTNR1B, MTO1, MTOR, MTPAP, MTPN, MTR, MTRES1, MTREX, MTRF1, MTRF1L, MTRFR, MTRNR2L1, MTRNR2L2, MTRNR2L3, MTRNR2L8, MTRR, MTSS1, MTSS2, MTTP, MTUS1,
MTX1, MTX2, MTX3, MUC1, MUC15, MUC17, MUC2, MUC5B, MUCL3, MUL1, MUM1, MUS81, MUTYH, MVB12A, MVD, MVK, MVP, MX2, MXD1, MXD3, MXD4, MXI1, MXRA5, MYADM, MYB,
MYBBP1A, MYBL1, MYBL2, MYBPC2, MYC, MYCBP, MYCBP2, MYCL, MYCN, MYCNOS, MYD88, MYDGF, MYEOV, MYG1, MYH10, MYH11, MYH7, MYH7B, MYH9, MYL12A, MYL12B, MYL6, MYL6B, MYL9, MYLIP,
MYLK-AS1, MYNN, MYO10, MYO15B, MYO16, MYO18A, MYO19, MYO1B, MYO1C, MYO1D, MYO1E, MYO1F, MYO1G, MYO3B, MYO5A, MYO5C, MYO7A, MYO9A, MYO9B, MYOF, MYOM1, MYORG, MYPN, MYPOP, MYRF-AS1,
MYRIP, MYSM1, MYZAP, MZB1, MZF1, MZT1, MZT2A, MZT2B, N4BP1, N4BP2, N4BP2L1, N4BP2L2, N4BP3, NAA15, NAA16, NAA20, NAA25, NAA35, NAA38, NAA40, NAA50, NAA80, NAALAD2, NAALADL2, NAB1,
NAB2, NABP1, NABP2, NACA, NACAD, NACC1, NACC2, NADK, NADK2, NADSYN1, NAE1, NAF1, NAGA, NAGK, NAGLU, NAGPA, NAIF1, NAMPT, NANOS1, NANP, NANS, NAP1L1, NAP1L4, NAPA, NAPB,
NAPEPLD, NAPG, NAPRT, NAPSA, NAPSB, NARF, NARS1, NARS2, NASP, NAT10, NAT2, NAT8, NAT9, NAXD, NAXE, NBAS, NBEAL1, NBEAL2, NBN, NBPF1, NBPF11, NBPF15, NBPF3, NBR1, NBR2,
NCALD, NCAPD2, NCAPD3, NCAPG, NCAPG2, NCAPH, NCAPH2, NCBP1, NCBP2, NCBP3, NCDN, NCEH1, NCF1, NCF1B, NCF1C, NCF2, NCF4, NCK1, NCK2, NCKAP1, NCKAP1L, NCKAP5L, NCKIPSD, NCLN, NCMAP,
NCOA2, NCOA3, NCOA4, NCOA5, NCOA6, NCOA7, NCOR1, NCOR2, NCR2, NCRUPAR, NCS1, NCSTN, NDC1, NDC80, NDE1, NDEL1, NDFIP1, NDFIP2, NDOR1, NDRG1, NDRG2, NDRG3, NDST1, NDST2, NDST3,
NDUFA1, NDUFA10, NDUFA11, NDUFA12, NDUFA13, NDUFA2, NDUFA3, NDUFA5, NDUFA6, NDUFA7, NDUFA9, NDUFAB1, NDUFAF1, NDUFAF2, NDUFAF3, NDUFAF4, NDUFAF5, NDUFAF6, NDUFAF7, NDUFAF8, NDUFB1, NDUFB10, NDUFB2, NDUFB3, NDUFB4,
NDUFB5, NDUFB6, NDUFB7, NDUFB8, NDUFB9, NDUFC1, NDUFC2, NDUFC2-KCTD14, NDUFS1, NDUFS2, NDUFS3, NDUFS4, NDUFS5, NDUFS6, NDUFS7, NDUFS8, NDUFV1, NDUFV2, NDUFV3, NEAT1, NEBL, NECAB3, NECAP1, NECAP2, NECTIN2,
NECTIN3, NECTIN3-AS1, NECTIN4, NEDD4, NEDD4L, NEDD8, NEDD8-MDP1, NEDD9, NEFH, NEIL1, NEIL2, NEIL3, NEK1, NEK10, NEK11, NEK2, NEK3, NEK4, NEK6, NEK7, NEK8, NEK9, NELFA, NELFB, NELFCD,
NEMF, NEO1, NET1, NETO2, NEU1, NEU3, NEU4, NEURL1B, NEURL2, NEURL3, NEURL4, NEUROD2, NEUROG2, NEUROG3, NEXMIF, NEXN, NF1, NF2, NFAT5, NFATC1, NFATC2, NFATC2IP, NFATC3, NFATC4, NFE2,
NFE2L1, NFE2L2, NFIA, NFIC, NFIL3, NFKB1, NFKB2, NFKBIA, NFKBIB, NFKBID, NFKBIE, NFKBIL1, NFKBIZ, NFRKB, NFS1, NFU1, NFX1, NFXL1, NFYA, NFYB, NFYC, NGB, NGDN, NGEF, NGLY1,
NGRN, NHEG1, NHEJ1, NHERF1, NHERF2, NHLRC1, NHLRC2, NHLRC3, NHLRC4, NHP2, NHSL1, NHSL1-AS1, NHSL3, NIBAN1, NIBAN2, NIBAN3, NICN1, NID1, NIF3L1, NIFK, NIM1K, NIN, NINJ1, NINL, NIP7,
NIPA1, NIPA2, NIPAL1, NIPAL2, NIPAL3, NIPBL, NIPSNAP1, NIPSNAP2, NIPSNAP3A, NIPSNAP3B, NISCH, NIT1, NIT2, NKAP, NKAPD1, NKAPP1, NKD1, NKG7, NKIRAS1, NKIRAS2, NKRF, NKTR, NKX1-2, NKX2-5, NKX3-1,
NKX3-2, NLE1, NLK, NLN, NLRC3, NLRC4, NLRP3, NLRX1, NMB, NMD3, NME1, NME1-NME2, NME2, NME3, NME6, NME7, NMI, NMNAT1, NMRAL1, NMRAL2P, NMRK1, NMT1, NMU, NNMT, NNT,
NOA1, NOB1, NOC2L, NOC3L, NOC4L, NOCT, NOD1, NOD2, NOL10, NOL11, NOL12, NOL3, NOL4, NOL4L, NOL6, NOL7, NOL8, NOL9, NOLC1, NOM1, NONO, NOP10, NOP14, NOP14-AS1, NOP16,
NOP2, NOP53, NOP56, NOP58, NOP9, NOPCHAP1, NOSIP, NOTCH1, NOTCH2, NOTCH2NLA, NOTUM, NOXA1, NOXO1, NPAS1, NPAS2, NPAS3, NPAS4, NPAT, NPB, NPC1, NPC1L1, NPC2, NPDC1, NPEPPS, NPHP1,
NPHP3, NPHP3-ACAD11, NPHP3-AS1, NPHP4, NPIPB3, NPL, NPLOC4, NPM1, NPM2, NPM3, NPNT, NPPA-AS1, NPRL2, NPRL3, NPTN, NPTXR, NPW, NPY1R, NPY5R, NQO1, NQO2, NR0B2, NR1D1, NR1D2, NR1H2,
NR1H3, NR1H4, NR1I3, NR2C1, NR2C2, NR2C2AP, NR2F1, NR2F6, NR3C1, NR3C2, NR4A1, NR4A2, NR4A3, NR5A1, NR6A1, NRAS, NRBF2, NRBP1, NRBP2, NRCAM, NRDC, NRDE2, NRF1, NRG2, NRIP1,
NRL, NRM, NRN1L, NRON, NRP1, NRP2, NRROS, NRSN2, NRTN, NRXN2, NRXN3, NSA2, NSD1, NSFL1C, NSL1, NSMAF, NSMCE1, NSMCE2, NSMCE3, NSMCE4A, NSMF, NSRP1, NSUN2, NSUN3, NSUN4,
NSUN5, NSUN5P1, NSUN5P2, NSUN6, NT5C, NT5C1A, NT5C2, NT5C3A, NT5C3B, NT5DC1, NT5DC2, NT5DC3, NT5E, NT5M, NTAN1, NTHL1, NTMT1, NTMT2, NTN1, NTNG1, NTRK1, NTSR2, NUAK1, NUAK2, NUB1,
NUBP1, NUBP2, NUBPL, NUCB1, NUCB2, NUCKS1, NUCLEOLIN, NUDC, NUDCD1, NUDCD2, NUDCD3, NUDT1, NUDT13, NUDT15, NUDT16, NUDT16L1, NUDT17, NUDT18, NUDT19, NUDT2, NUDT21, NUDT22, NUDT3, NUDT4, NUDT4B,
NUDT5, NUDT6, NUDT7, NUDT8, NUDT9, NUDT9P1, NUF2, NUFIP1, NUFIP2, NUMA1, NUMB, NUMBL, NUP107, NUP133, NUP153, NUP155, NUP160, NUP188, NUP205, NUP210, NUP214, NUP35, NUP37, NUP42, NUP43,
NUP50, NUP54, NUP58, NUP62, NUP85, NUP88, NUP93, NUP98, NUPR1, NUS1, NUSAP1, NUTF2, NVL, NWD1, NXF1, NXN, NXNL2, NXPE3, NXT1, NXT2, NYX, OARD1, OAS1, OAS2, OAS3,
OAT, OAZ1, OAZ2, OAZ3, OBI1, OBSL1, OCEL1, OCIAD1, OCIAD2, OCLN, OCRL, ODAD1, ODAD3, ODC1, ODF1, ODF2, ODF2L, ODR4, OFD1, OGA, OGDH, OGDHL, OGFOD1, OGFOD2, OGFOD3,
OGFR, OGG1, OGT, OIP5, OIP5-AS1, OIT3, OLA1, OLAH, OLFML3, OLMALINC, OMA1, OMD, OPA1, OPA3, OPHN1, OPN1SW, OPN4, OPN5, OR13C2, OR13J1, OR2F2, OR2T1, OR2T2, OR2T27, OR2T35,
OR4D11, OR6K3, OR9Q1, ORAI1, ORAI2, ORAI3, ORC1, ORC2, ORC3, ORC4, ORC5, ORC6, ORM2, ORMDL1, ORMDL2, ORMDL3, OS9, OSBP, OSBP2, OSBPL10, OSBPL11, OSBPL1A, OSBPL2, OSBPL3, OSBPL6,
OSBPL7, OSBPL8, OSBPL9, OSCAR, OSCP1, OSER1, OSGEP, OSGEPL1, OSGIN1, OSGIN2, OSM, OSMR, OSR2, OST4, OSTC, OSTF1, OSTM1, OTUB1, OTUB2, OTUD1, OTUD3, OTUD4, OTUD5, OTUD6B, OTUD7B,
OTULIN, OTULINL, OTX1, OVCA2, OVOL1, OVOL2, OXA1L, OXCT1, OXLD1, OXNAD1, OXSM, OXSR1, OXTR, P2RX1, P2RX4, P2RX5, P2RX5-TAX1BP3, P2RX6P, P2RX7, P2RY1, P2RY10, P2RY11, P2RY12, P2RY14, P2RY2,
P2RY8, P3H1, P3H2, P3H3, P3H4, P4HA1, P4HA2, P4HB, P4HTM, PA2G4, PA2G4P4, PAAF1, PABIR1, PABIR2, PABPC1, PABPC1L, PABPC4, PABPC4L, PABPN1, PACRG, PACRGL, PACS1, PACS2, PACSIN2, PACSIN3,
PADI3, PAF1, PAFAH1B1, PAFAH1B2, PAFAH1B3, PAFAH2, PAGR1, PAH, PAICS, PAIP1, PAIP2, PAIP2B, PAK1, PAK1IP1, PAK2, PAK4, PAK5, PAK6-AS1, PALB2, PALD1, PALM, PALM2AKAP2, PALM3, PALMD, PALS1,
PAM, PAN2, PAN3, PAN3-AS1, PANK1, PANK2, PANK3, PANK4, PANX1, PANX2, PAOX, PAPLN, PAPOLA, PAPOLG, PAPPA, PAPSS1, PAPSS2, PAQR4, PAQR6, PAQR7, PAQR8, PARD3B, PARD6A, PARD6B, PARG,
PARK7, PARL, PARM1, PARN, PARP1, PARP10, PARP12, PARP14, PARP15, PARP16, PARP2, PARP3, PARP4, PARP6, PARP8, PARP9, PARPBP, PART1, PARVA, PASK, PATJ, PATL1, PATZ1, PAWR, PAX5,
PAX8, PAXBP1, PAXBP1-AS1, PAXIP1, PAXX, PBK, PBLD, PBRM1, PBX2, PBX3, PBX4, PBXIP1, PC, PCBD2, PCBP1, PCBP1-AS1, PCBP2, PCBP4, PCCA, PCCB, PCDH18, PCDHGA11, PCDHGC3, PCDHGC4, PCED1A,
PCED1B, PCF11, PCGF1, PCGF2, PCGF5, PCGF6, PCID2, PCIF1, PCK1, PCK2, PCLAF, PCM1, PCMT1, PCMTD1, PCMTD2, PCNA, PCNA-AS1, PCNP, PCNT, PCNX3, PCNX4, PCOLCE2, PCOTH, PCSK1, PCSK4,
PCSK6, PCSK7, PCSK9, PCTP, PCYOX1, PCYOX1L, PCYT1A, PCYT2, PDAP1, PDCD1, PDCD10, PDCD11, PDCD1LG2, PDCD2, PDCD2L, PDCD4, PDCD5, PDCD6, PDCD6IP, PDCD7, PDCL, PDCL3, PDE12, PDE3B, PDE4A,
PDE4D, PDE4DIP, PDE5A, PDE6B, PDE6C, PDE6D, PDE7A, PDE8A, PDF, PDGFA, PDGFB, PDGFC, PDGFRL, PDHA1, PDHB, PDHX, PDIA3, PDIA4, PDIA5, PDIA6, PDIK1L, PDK1, PDK2, PDK3, PDK4,
PDLIM1, PDLIM2, PDLIM5, PDLIM7, PDP1, PDP2, PDPR, PDRG1, PDS5A, PDSS1, PDSS2, PDXDC1, PDXDC2P-NPIPB14P, PDXK, PDXP, PDZD7, PDZD8, PDZD9, PDZK1, PEA15, PEAK1, PEAK3, PEBP1, PECR, PEF1,
PEG10, PELI1, PELO, PELP1, PEMT, PEPD, PER1, PER2, PER3, PERM1, PERP, PES1, PET100, PET117, PEX1, PEX10, PEX11A, PEX11B, PEX11G, PEX12, PEX13, PEX14, PEX16, PEX19, PEX2,
PEX26, PEX3, PEX39, PEX5, PEX5L, PEX6, PEX7, PFAS, PFDN1, PFDN2, PFDN4, PFDN5, PFKFB1, PFKFB2, PFKFB3, PFKFB4, PFKL, PFKM, PFN1, PFN2, PFN4, PGAM2, PGAM5, PGAP1, PGAP2,
PGAP3, PGBD1, PGBD2, PGBD4, PGC, PGD, PGF, PGGT1B, PGK1, PGLS, PGLYRP2, PGM1, PGM2, PGM2L1, PGM3, PGP, PGPEP1, PGRMC1, PGRMC2, PGS1, PHACTR4, PHAF1, PHAX, PHB1, PHB2,
PHC3, PHETA1, PHF1, PHF10, PHF11, PHF12, PHF13, PHF14, PHF19, PHF2, PHF20, PHF20L1, PHF21A, PHF23, PHF24, PHF5A, PHF7, PHF8, PHGDH, PHIP, PHKA2, PHKB, PHKG1, PHKG2, PHLDA1,
PHLDA2, PHLDB2, PHLDB3, PHLPP1, PHOSPHO1, PHOSPHO2, PHOSPHO2-KLHL23, PHPT1, PHRF1, PHTF1, PHTF2, PHYH, PHYHD1, PHYHIPL, PI3, PI4K2B, PI4KA, PI4KB, PIAS1, PIAS3, PIAS4, PIBF1, PICALM, PICK1, PIDD1,
PIERCE1, PIEZO1, PIEZO2, PIF1, PIGA, PIGB, PIGC, PIGF, PIGG, PIGH, PIGK, PIGL, PIGM, PIGN, PIGO, PIGP, PIGQ, PIGS, PIGT, PIGU, PIGV, PIGW, PIGX, PIGY, PIGZ,
PIH1D1, PIH1D2, PIK3AP1, PIK3C2G, PIK3C3, PIK3CA, PIK3CD, PIK3CD-AS1, PIK3CG, PIK3IP1, PIK3R1, PIK3R2, PIK3R3, PIK3R4, PIK3R5, PIK3R6, PIKFYVE, PILRB, PIM1, PIM2, PIM3, PIMREG, PIN1, PIN4, PINK1,
PINX1, PIP4K2A, PIP4K2B, PIP4K2C, PIP5K1A, PIP5K1B, PIP5KL1, PIPOX, PISD, PITHD1, PITPNA, PITPNB, PITPNC1, PITPNM1, PITX1, PITX2, PITX3, PIWIL2, PJA2, PJVK, PKD1L1, PKD1L1-AS1, PKD2, PKD2L2, PKDCC,
PKHD1, PKIA, PKIB, PKIG, PKLR, PKM, PKMYT1, PKN1, PKN2, PKN3, PKNOX1, PKP1, PKP2, PKP3, PKP4, PLA1A, PLA2G12A, PLA2G15, PLA2G2E, PLA2G3, PLA2G4B, PLA2G4C, PLA2G4D, PLA2G4F, PLA2G6,
PLAA, PLAAT1, PLAAT2, PLAAT4, PLAAT5, PLAC8, PLAG1, PLAGL1, PLAGL2, PLAT, PLAU, PLBD1, PLCB1, PLCB2, PLCB3, PLCB4, PLCD1, PLCD3, PLCE1, PLCG1, PLCG2, PLCL1, PLCL2, PLCXD1, PLCXD2,
PLD1, PLD3, PLD4, PLD6, PLEC, PLEK, PLEK2, PLEKHA1, PLEKHA2, PLEKHA3, PLEKHA7, PLEKHA8, PLEKHA8P1, PLEKHB2, PLEKHD1, PLEKHF1, PLEKHF2, PLEKHG2, PLEKHG3, PLEKHG4, PLEKHG6, PLEKHG7, PLEKHH1, PLEKHH3, PLEKHJ1,
PLEKHM1P1, PLEKHM3, PLEKHN1, PLEKHO1, PLEKHS1, PLGLA, PLGRKT, PLIN1, PLIN2, PLIN3, PLIN5, PLK1, PLK2, PLK3, PLK4, PLLP, PLOD1, PLOD2, PLOD3, PLP2, PLPBP, PLPP1, PLPP2, PLPP3, PLPP4,
PLPP5, PLPP6, PLRG1, PLS1, PLS3, PLSCR1, PLSCR3, PLSCR4, PLSCR5, PLXDC1, PLXNB1, PLXNB2, PLXNC1, PLXND1, PM20D2, PMAIP1, PMCH, PMEL, PMEPA1, PMF1, PMF1-BGLAP, PMFBP1, PML, PMM1, PMM2,
PMPCA, PMPCB, PMS1, PMS2, PMS2P1, PMS2P2, PMS2P3, PMS2P4, PMS2P5, PMVK, PNISR, PNKD, PNKP, PNLIPRP1, PNMA1, PNN, PNO1, PNP, PNPLA1, PNPLA2, PNPLA3, PNPLA4, PNPLA6, PNPLA7, PNPLA8
